# transferase activity

Organism: Mus musculus
Source: miEAA, miRPathDB GO Molecular function mature

microRNAs (4):
mmu-miR-206-3p, mmu-miR-1960, mmu-miR-540-5p, mmu-miR-5110
